Norovirus Hu/GII.4/NIHIC17.5/2012/USA capsid protein VP1 (gene: VP1)
Homo sapiens, Enrichr library Virus-Host PPI P-HIPSTer 2020

Set type: human proteins that interact, or are predicted to interact, with a virus or viral protein
Resource: http://phipster.org/

Genes (57):
MSN, PIK3R1, LILRB1, TRIM21, SRC, YWHAH, VCAM1, CSNK2A1, CD8A, FLNA, THBS1, BAG3, NPM1, LILRB2, ARHGEF4, SUMO1, CTNNB1, LGALS1, YWHAZ, HSPA5, YWHAB, ITGA4, IGSF8, SFN, AP2A1,
KIR3DS1, YWHAE, BRCA1, TERF1, EGFR, YWHAG, TARS1, STAT3, TERF2, UBC, HLA-A, APP, GRB2, ERBB2, YWHAQ, EP300, ERBB3, B2M, STAT1, ATM, FN1, CDK2, RELA, EZR, SUMO2,
UBD, NFKB1, SQSTM1, ENO1, GRK2, PSMB6, PFAS
